Organism: Homo sapiens
Source: Harmonizome dataset CTD Gene-Disease Associations (part 2 of 3)
Set type: disease
Association: gene-disease associations by manual literature curation
Measurement: association by literature curation

Genes, continued:
CNN1, LAMC1, FAH, CPEB1, BEX1, MPC2, ZNF148, POLR3D, OAZ1, BAG6, TCEAL8, NUDT18, ECHDC3, ALPK2, HGS, PPP1R9A, NETO2, LYSMD2, PANK3, NCOA2, JAG1, DNMT3A, SLC4A7, S100A13, PNN,
AVPI1, KIF18A, POLE, CSNK2B, LYPLA1, PLP1, ZWILCH, CTNNAL1, INA, GPLD1, PAX8, DDR2, GPR137B, ATXN1, PASK, LHFPL6, PLEC, HINT1, CUL3, HEBP2, DAP3, BZW1, IL15, FHL1, PYGL,
ECT2, CYP3A7, LEF1, ATP2B1, PHYH, BAMBI, SPON2, SLC39A4, ENPP1, HADHA, MYD88, ART4, PHACTR2, FKBP14, MAP1A, SHANK2, KNTC1, MXRA8, CARHSP1, SKI, OS9, SLC6A12, EEA1, DCAF8, ARHGAP24,
CUX1, GRK3, HHIP, MOXD1, DBT, TAF1D, VAMP8, SNAP29, HEXIM1, EFNA5, COX6B1, MTMR4, NAA38, C1QTNF4, GABARAPL1, PHLDB2, DDX18, ARAF, THBS4, IL1RAPL2, TXNL1, ACOX2, MYLIP, SMC4, NEK2,
DUSP4, CYP2A6, CYP51A1, PHF20, KLHL27, ACVR1B, IFI27L1, YWHAB, FUS, CIDEC, HELLS, TIA1, UFD1, N4BP2L1, HOPX, PTPN3, RHBG, AGPAT3, PPP1R3B, RARRES2, GMFB, NUDT1, ZYX, SLC41A2, SULT2A1,
CLINT1, MIR22HG, CTBP1, TLN1, LPGAT1, WLS, ERMP1, RALGPS2, ANXA11, ZIC1, BAZ2B, PCBP1, CREB3L3, SAA4, HNF1B, GOLM1, RGS5, SLC7A2, THRB, ADORA1, PPP3CB, WWTR1, MARCKSL1, SLC15A2, DUSP14,
SPINK1, SQOR, ACOT7, TOPBP1, PROS1, RBL2, BCLAF1, WNT6, BTG3, CHCHD2, SLC75A1, SH3GLB2, APOC1, IL20RB, TST, OGFOD1, CPSF1, PDIA2, ADK, CCSER2, NTRK1, RNF152, PKNOX2, IFT27, FAM171A1,
PODXL, NLK, TUBGCP3, CPEB3, MEIS1, TLE5, NUDC, ADSS1, DAPK2, MYL6, RUVBL2, PNKD, NR2C1, CORO1C, BTC, MOCS1, HEATR1, ZCCHC7, SCARA5, RRAGC, PPM1G, COPE, SIVA1, TMEM43, RPL27,
DHRS3, AOX1, TYW3, JPT1, SLC25A37, PSMD4, CAVIN2, MAPK12, NOP56, PTBP1, GGH, C1R, GNG11, RDH11, MTHFD1L, NUDT7, FGL1, TRIM16, LY86, KDM3A, SYNJ2, PTPRG, PPM1A, PRSS8, PSMA1,
ASF1B, FGF7, HEXB, F5, ESR2, PGR, CYP17A1, C8B, ACY1, EFHD1, NANOG, H4C3, DKK3, FZD4, DDX5, PLCE1, MANF, UGP2, GFRA2, SLCO3A1, CCR3, PELI1, TYROBP, RCAN2, SAMD4A,
GDI1, ADIPOR1, SLC25A36, EWSR1, C5AR1, BARD1, NOLC1, GALT, NPDC1, PLEKHO1, PIK3CD, TBL1X, FMOD, STX1A, SUOX, RGN, CCNF, KIF11, NEFL, LRRN1, HLA-A, LSM5, DHPS, TMEM53, RAC3,
DLL4, CA14, CLTRN, TREM1, P3H3, PIGC, PPM1M, TSPAN6, HMMR, IFIT1, TBXA2R, XPC, WARS1, HADHB, WIPI1, ADORA2B, ITGAL, PLOD3, ADAM9, UBE2L6, RORC, MMD, DPYSL4, SCNN1G, MEOX2,
PPP1CA, ARID1A, AREG, NEFH, ENPP2, PBLD, IGSF1, TCEA3, MR1, TOB2, PYCARD, GRIK5, CIT, TSC22D2, PDLIM4, ROBO1, CUL4A, CYB5R1, FNTA, PSMB1, SMPD3, CYP27B1, UBE2I, MX1, RPS6KA3,
EXOC7, RPUSD2, CAMKK2, MAPK11, FBLN2, CBLB, CCPG1, GAL, IMPA2, FNBP1, ARF1, PLCB4, CCS, DLC1, CAPZA2, TCEA1, SETMAR, TRIM26, CRELD1, MAP4K5, SECISBP2, MYL3, EIF1AY, DDX27, SAP30L,
SIK2, GOLGA3, IL15RA, SIN3A, DYM, NOP16, CAMK2B, PTPRC, GABRA1, ACSS1, CBX4, SH3BGRL, AP1S2, EPN2, MMP15, EPS15, SLC44A1, SNRPB, SSBP1, PDE1A, SASH1, MPDZ, UNC5B, RPL7, ENG,
ETFA, DICER1, PON3, EBP, ATR, GNAI1, NAT1, SOX9, CFH, HTATIP2, IL33, ADH1A, SLC6A6, INHBB, ACSS2, NMI, ZFHX3, PTPN22, MAPK4, ITM2B, MALT1, SMAD5, DPT, NEK4, PRP4K,
SCLY, GRIK2, TSC1, IDH3B, STK38, PIPOX, JDP2, EPS8, LRG1, EHBP1, NCF4, EHD4, TIMM23, EIF2B4, ST3GAL5, PPP2CB, OGFR, RNF125, BCOR, ACVR2A, RAB2A, ARSG, EFNA4, SOX7, SEMA3E,
LDB2, FKBP2, MFSD12, RUFY1, MFF, USP46, NEURL2, PNP, VIP, CD47, CRIP2, CORO1A, ERBB4, SLCO4A1, SLC18A2, MACROD1, ADCY9, SSX2IP, VAV2, BMPER, CHCHD10, MYBBP1A, ARHGAP26, REV3L, GALNT10,
GALNT3, UPF3B, BMP5, SEC24D, TMEM140, EVL, SLC3A1, DRAM1, PGAM2, COQ10B, ADD1, HBP1, GRIA3, MGST2, KIF1B, TNNI3, RUNX1, SLC1A4, PLPP3, APBA3, CCDC6, MRM3, ATL1, TBC1D8B, FERMT1,
SUZ12, GAK, PRR16, UNC119, ATG3, CAPN7, SMPD1, CRISPLD2, HSD17B6, HPN, QSOX1, CSNK2A2, PBX1, TIMELESS, NAB2, ELAVL1, NEDD4, APLP2, ALDH3A2, ECE1, MAFG, TNFRSF9, BCL2A1, INPP1, FAM111A,
MATN2, CDCA7L, NHERF2, MAN2B1, COL5A3, MFN1, EFEMP2, HMGN1, KCNB1, FILIP1L, TBX21, LY6D, SLC4A1, RFC5, ANKRD37, UBB, DBN1, DLAT, NR1H2, CCNL1, MYH9, IL17A, BCAT1, EIF5A, RTN4,
GUCY1A1, CALCOCO2, PPP1R3D, NUP62CL, MSI1, YLPM1, KIDINS220, NOTCH4, RAPGEF6, KLF1, SEH1L, PNMT, ATP6V0B, ANGPTL6, FCGR3A, MTHFD2L, GMPPA, CLCN7, PKN2, RNPS1, MIR146A, CEP68, SEPTIN6, SOX6, MAGI2,
SIGMAR1, INHBE, LPCAT1, XRCC4, BAIAP2L1, PMM1, PHLDA3, ABCG8, MPZL1, PSMA3, NUP88, ITPKA, PMS1, CDC27, LPP, POLE2, ZFAND5, CARD10, ELF1, COX4I1, SF3B1, GPX7, SLC6A3, APLN, KLK1,
NR1D2, FABP7, CYB5R3, SPC25, VASP, CEACAM1, RGS3, CTNNA1, LXN, MRC1, PRODH, ASPA, GDA, ADAM10, CPN1, RFC2, PPIC, PRPH, ATIC, ALDH1L2, PRRX1, PRPS1, CAP2, PPP1R2, TJP3,
TRA2A, FBXO9, WNK1, PRKAB2, HGD, NCALD, COX8A, LAMA4, TSPAN7, TFF2, RAD18, SELENOM, CRTAP, ZCCHC24, LIN7B, CBX6, APLNR, FBXO31, MYBPH, ARMCX2, CEP170, IGF2BP2, RHOJ, FGF4, CHD1,
CAP1, PNKP, MED10, LRPPRC, DENND5A, AIF1L, GUK1, ZDHHC14, SMARCA1, HLA-DRA, SPAG4, SH3BP2, NUTF2, CDCA3, VPS28, RNF126, UTP25, KCNH5, PRKAR1B, MIS12, SLC10A6, PLEKHG1, SLC25A17, METTL5, TP53INP1,
TES, ZBTB20, F8, EGR3, SLC5A5, NR1H4, PRKAR2A, PLA2G5, ADCY6, DEK, XPO1, PMVK, IFI6, ADRM1, CAPNS1, PSD3, CD93, RALGDS, SLC25A13, IRF8, TPP2, PDK2, ADORA3, NCAPG2, EGLN1,
AXIN2, PVALB, CCT2, TPT1, RET, MUC5AC, PLCD3, PLCL1, TRAK1, ATRNL1, CSRNP2, CLEC4D, RHEBL1, FNDC5, PREPL, GDPD1, CELSR3, NFX1, PDE8A, FEM1C, EPHB3, POLR1H, NAPA, PARM1, VAMP5,
CYP2U1, STRIP2, ELMO1, AIG1, TRIM14, INHBC, SH3PXD2A, DEPDC7, RGS20, HSBP1, ABCB10, ACYP1, FMO4, MTF2, SP110, ANTXR1, POLD4, ABHD5, RAB8B, YY1, ZNF552, SLC22A13, PLEKHJ1, GOLGA4, PTPRE,
C6, DECR2, CYP4B1, SLC9A1, SLC2A5, PEX11A, AHSG, MAFK, TPD52, BCAR1, SOX2, EIF2AK2, TUBB2B, SPRY2, SRD5A1, STIM2, PEF1, GRIN3B, EDA2R, SECISBP2L, INSC, ITPKB, UGGT1, RNF2, PRRT1,
YIPF3, RACGAP1, ACSL3, CD24, AK1, ITIH3, IFIT2, SMC2, DDC, HLA-DMB, TSPAN12, TSPAN13, DCX, ITM2C, LHFPL2, TTLL12, PURB, LONP1, CSTF2, NXN, GFPT2, BIRC6, VAMP4, GLCE, UNC13B,
PRICKLE2, RCL1, ADAMTS2, RNF213, POLD2, ZMPSTE24, PHF14, EFNB3, TDG, VSNL1, PDPN, HNRNPR, RANGAP1, SLC47A1, NEK6, TMEM158, TIPIN, MOGAT1, TEF, XAF1, PSME4, ITPR2, CYP39A1, MAP3K14, ATP5F1A,
E2F8, XRCC3, CCL22, H1-0, POLD1, ATRX, IGFBP6, SFPQ, KCTD12, CD53, UBE2L3, WDHD1, B4GALT1, SLC51B, PRKAR1A, DNAJA4, COX17, LBH, CABLES1, HMGCL, MERTK, OAS1, MAP1LC3A, MBD1, ESM1,
RNPEP, ARHGAP18, HJURP, MRPL18, LARGE1, MTFR1, PSMD3, ARPC4, POU3F1, SLC30A10, DDX39B, CELSR1, NCKAP1, PGM2, GNB5, NELFE, MTA1, ARPP21, ECHDC1, NDUFA1, NUAK1, TMEM14A, PEX3, AP2M1, CERT1,
ATF7IP, CAPN6, ITGA4, YWHAG, OPRK1, TCF19, GNMT, MVD, KRR1, BCL2L12, BLTP3B, TMEM134, COQ4, TFB2M, EXTL1, ARFGEF3, SLC24A4, NUDT21, ZFAND3, MARCHF6, ESS2, KHDRBS3, ANXA10, CNTFR, STRN4,
TBC1D7, GATA5, UBA52, PLEKHF1, GNA12, CCNH, PYGB, RIGI, SLC38A4, CRYL1, SON, NRTN, KCND2, SST, F10, CAMK2D, FOXP1, ARRB2, SHCBP1, SLC16A6, TLR3, C5, TMPRSS2, TMEM222, CD80,
HSD3B2, TMC5, RAB6A, WDR12, PSMD13, BCO1, AGXT2, EPRS1, IMPACT, MPZL2, KPNA1, RUFY3, IPO5, INPP5D, TTF2, MMP19, NSFL1C, FBLIM1, PJA2, TPST1, SBNO1, TINAGL1, PPP1R15B, PITPNM1, TMEM98,
CYB561, TIMM13, SNU13, PRKDC, AQP9, NCOA1, ST6GAL1, AOC1, CCR7, TFF3, EHMT2, COX6A2, KRT15, KCNJ11, CSE1L, PRKAB1, SPRY4, GAS7, SMARCA2, ETFDH, TNNT2, GAST, AKR1B10, MIR15B, WAPL,
VWA1, ABHD17A, PRPF3, OSTF1, SLC19A3, MAST4, NUDT16L1, NAA10, LARS1, COL4A4, PIGK, MIR222, ARFGAP3, WSCD1, STAM, TRHDE, CCDC93, COG6, PPP1R16B, STX16, ZIC2, PSMB8, MSR1, PRIM1, NUF2,
CD63, FBXO5, POLA1, ELOVL5, ACTN2, FLRT3, SMARCC1, NID2, WWP1, PDP1, SCNN1B, THYN1, ABL2, SMAD9, CLIC5, DMAC2L, CMTM6, SMYD3, BMP2K, APRT, REEP3, ATP6V1C1, EI24, CRELD2, HACL1,
ZFR, MUM1, CEP57, KLKB1, NISCH, HEPH, GULOP, SLC15A4, GFOD1, TMF1, SEC23A, SUV39H1, HECA, MAX, CD48, FAABTP, DEPTOR, RERG, PLEKHA1, MYH14, ABR, RPL28, SEMA4A, SEMA4D, FZR1,
ERCC2, SULF2, PSMA4, GRM5, HTR3A, GRIA1, INMT, MAPK6, SLC6A13, ADAM8, SLC13A2, GAB1, SULT1C2, SVIL, NNMT, GLRA1, SET, RBM39, SERTAD1, CYP26B1, CPE, CIDEA, UBE2J1, HAGH, MMAB,
ANP32B, RFC1, RINT1, RPL9, GCOM1, CYP2C18, POLDIP3, RHBDF1, UQCR11, LIMK1, PSD4, PABPN1, SNTG2, LGALS4, RHPN2, CD2BP2, PATJ, SLC39A7, CHTF18, HSD3B7, TMEM243, SEPTIN4, PCOLCE2, MYCBP, GASK1B,
SNRPA, PPP2R5E, RRAGD, FRK, SYT12, COL13A1, NEBL, SYNGR2, SWAP70, DUSP26, NEK7, TBPL1, GNG3, ONECUT2, KANK2, SLC24A2, USP33, AGPAT1, KIF1C, NELFA, DEF6, PMF1, FLII, NPRL3, MED16,
ZBTB2, HYI, WBP1L, GPRASP3, USP4, KCNA7, ZBTB25, IFNB1, PLA2G6, HNRNPA1, GART, HDAC3, IREB2, LAMP3, RARRES1, RHEB, ITIH4, NDUFV2, PERP, MFAP4, RPL27A, DDR1, FGL2, PRKCH, MYO5A,
UGT2B17, CD69, SCHIP1, DOCK9, GRIA4, FXN, SALL1, GGPS1, SAMHD1, CLK4, EXOSC4, PIN1, INTS6, BORA, SGO2, BMAL2, PNISR, IFNAR2, MED13L, PHLDB1, TBC1D8, FH, NDUFV1, TMEM106B, PTPN11,
NFIX, RASA1, TUBA1B, GNE, RPS27, ALDH3B1, PINK1, TFAP2A, FUT8, CA12, NF1, UGT1A4, COL7A1, SYK, GLI2, IL16, NOTCH1, GSTM5, ERBB3, SLC36A1, PPP1R13L, GPC6, CYTH1, FXR2, TSPYL4,
URI1, VNN3P, CUEDC2, CNPY2, RREB1, GABPB2, NIFK, MGAT3, MED30, ORMDL2, LARP4B, HECTD2, MICALL1, IFNAR1, MOCS2, RBM19, CDC16, SCRG1, GFUS, ANKHD1, BRMS1, ZMYM6, SEMA4G, PAH, TRIP13,
FMO3, NOTCH3, DSP, AGO2, DHRS2, STEAP4, MPG, ADH5, SPRR1A, SOX11, RAB14, ZEB2, PRKCG, HSPB6, SERBP1, BHLHE41, STAT4, FOXN3, IFI35, YBX1, SRSF11, CLYBL, THNSL2, PCYT2, BRD8,
PTPRZ1, NDUFA13, RPIA, PDGFRL, WNT5B, ICAM2, CD3G, ALDH8A1, TENM3, GABPA, ATP1B2, ATG12, DEGS1, RBPJ, GJA5, DNAJC9, DNAJC2, SLC35D1, MLLT3, RPS14, TNFRSF14, CSDE1, CDK9, SMC3, KDM4B,
RPL21, FAIM, SATB1, GRIN2B, H1-2, RRP1, UGT3A1, PAOX, NCAM1, GATAD2B, UPF3A, IQCB1, GMNN, AURKAIP1, ARHGAP30, ATP6V1B1, ASPHD1, CMIP, CCNYL1, GCHFR, YWHAH, OGA, DLG1, IFI27, ALOX12,
VEGFD, CDK7, CASP10, THBS2, KIT, F2RL1, GABRB3, PAX6, FOXF2, TRIM6, SUCNR1, SCFD2, KCNK3, MANSC1, ZNF217, IGSF11, PUS7, IFT57, RHOG, FLOT2, TP53TG1, TRAF3IP2, SUSD2, RCHY1, QARS,
ZCCHC8, ELF2, ATP6AP1, CALCB, APOLD1, COPA, PCMTD2, AIMP2, PELI2, USP47, MYO5C, CDC37, GTF2H5, JARID2, SH3GLB1, SYNPO, ZMIZ1, SRRM2, ARHGAP22, GNA14, GMDS, MFN2, DLG4, AHSA1, MMP16,
TCF7, CELF1, BNIP2, FRMD6, KLK3, RPL6, XPA, SOCS1, SCP2, DCT, RGS1, OTC, MT1H, ANK3, H2BC21, IRAK2, MTHFR, P4HB, ETHE1, ENO3, MEIS2, LHX2, PPID, KIF3A, NIPBL,
POLR3K, IKBKG, KCNK2, SF1, PPFIBP1, FGF12, SDHC, SMTN, MAP3K4, TBC1D4, FOXJ1, ANKRD11, BACH2, TPBG, NDST1, UQCRFS1, TENT5C, DMGDH, SERPINA10, RBM12, RNF13, MCM10, ZMYND8, CLOCK, FOXC1,
PIM3, FGFR2, SORBS1, STOM, ERO1A, FBN2, ETV5, KIF22, CAD, TREX1, ENPEP, LIPA, B3GAT1, CDADC1, WDR19, ARCN1, IGSF8, MIR155, WBP1, SPIRE1, PLSCR2, H3-3A, TRIP6, LPAR6, GALNT11,
CCNY, SLC49A4, DBNDD2, WNK4, MICA, HACD2, NDUFB7, UGGT2, CAB39L, SPEN, PPP2R3A, TMEM63A, LMO1, MNT, LIPH, NEK1, NUBPL, PTP4A2, ING2, RBM47, METTL1, TEX261, ASB2, MISO1, TMEM106C,
KCNQ4, MYH1, SLC7A10, TPSAB1, ZNF274, SCRN2, MECOM, DOHH, SNRPB2, LPAR2, B3GALT2, NVL, UBXN4, FAXDC2, CCDC59, NAGPA, KRT10, CCR1, MT-CO1, NT5DC2, CHI3L1, H19, KRT7, IL1RAP, INCENP,
CCT5, SMARCA4, PEPD, OPA1, PSMD11, CTCF, DNAJC10, TOMM40, CPM, EXOSC8, JMJD1C, POLR1B, NDUFB2, SLC28A2, RBM14, NDUFS3, PSME3, CD70, TRH, ENO2, TP53I3, NBN, RAD51C, COL12A1, AMACR,
ESD, H2AC6, CELF2, SLC25A10, PPM1D, VDAC2, ALCAM, EXO1, ACSL4, NGLY1, ADAM15, PPP1R13B, SYNPO2, PSMG1, UBL3, GTF2F1, COL11A2, LANCL1, MPP1, RPL34, UBE2M, VRK2, SEC13, FBXO3, MFAP5,
MARCHF2, NRAP, ARHGEF1, SLC22A17, NARF, SLC25A16, CLDN6, STK24, RIN2, SLC31A2, MIR34A, MAN2A1, DDX6, STAG2, PITX2, ITIH2, G2E3, ABCF2, AKT3, DCBLD2, AKAP13, DEFB1, RAB32, APOBEC3B, MYO5B,
CALM3, COX5A, CEL, ANP32A, CDH13, H3-4, CD8A, CEP55, DIO3, PPP1R10, GLA, PTN, SLC5A12, CAPSL, TMEM69, CLASP1, PPP4R2, MTERF2, LRRC8E, TMIE, CLIP3, RANBP6, SOCS7, CASKIN1, FGFBP3,
THSD7A, TOX4, METTL8, APH1A, MEF2C, SLC6A2, NFYA, SCN1A, HDAC6, PGM2L1, CENPM, SPAG9, RASSF4, TUFT1, H2BC5, SLC39A6, LBR, SLBP, ACVR1C, CXXC5, KLF11, TRIM63, PCCA, USP1, PCSK5,
PSMD1, IVL, GAS1, SIDT2, PPP3CC, GAS2L1, FAM149A, LSM6, ATP10D, RICTOR, MAGOH, HCFC1R1, TMEFF1, KLHL5, ZC3H13, MORC3, ECE2, ZP3, SMYD2, ASH1L, EXOSC9, TULP3, RNF141, GREM2, GNB4,
NRG4, PXK, PLS1, EYA2, CDC73, SMURF1, RPL39, RAB1A, PRMT3, ARID3A, BLMH, COL10A1, AP1B1, PIK3AP1, CGNL1, CNMD, RAB3C, SHROOM3, MGST3, IRF7, PROM1, FAAH, CDCA5, RFC4, RRM2B,
VCP, MX2, LAMA3, NUCKS1, SLC25A30, NCOA7, MRPL12, NEUROD1, RCN1, ASGR1, LGR4, FETUB, PRICKLE1, UCK2, KLF12, C1QC, PCP4L1, RAD51AP1, FOLR1, CNPY3, PRND, ZNF580, SIPA1L1, SLC35F2, UBA1,
TMEM33, LRP6, APBB1IP, SPATS2L, LAD1, PTBP2, CIB2, CLPTM1L, LHX6, STEAP2, MAS1, MYL4, PBX3, CDK19, EBNA1BP2, RBM4, DET1, RIPOR2, SART1, SRR, DMTF1, ARID4A, RNMT, ORC6, ARHGAP10,
RPL26, BCAM, NIN, ADCYAP1, SLC37A4, E2F2, NSDHL, TRNP1, HDDC2, DENND1A, ANKRD13C-DT, MIR132, UROS, GNG10, HAUS3, SLC25A44, ARPC1A, MED24, GOT1L1, HABP4, ELAVL3, RAB11FIP4, ARHGAP8, PM20D2, EAF2,
SLK, PDE7A, ITGB8, NUP153, CKLF, ARHGAP29, ACAN, DYRK2, ZAP70, CTPS1, GNAO1, CA1, OGN, SEMA5A, EDEM1, NEXN, AKAP1, COX7B, PAK3, ST3GAL6, TNIK, RETN, SFN, RXRB, DRD4,
FHIT, GAD2, ATP1A2, MITF, SLC5A1, ATG5, STS, COBLL1, MPHOSPH6, CDC42EP2, MLYCD, SCN1B, SSB, PDZRN3, RPS20, NPTN, RBCK1, DLL1, RABGGTB, NUP98, FOXP2, CHN1, TRRAP, SDHB, TARDBP,
CSTF3, KIF1A, FXYD6, FGF8, CENPU, NCEH1, ATP1A3, LGALS2, SHB, COPG1, NEB, LATS2, RTN4IP1, VARS1, VRK1, UBE2V2, EIF5B, NME6, CCDC88A, MPEG1, YARS1, ATP6V1B2, SCARA3, CLTC, ABTB3,
PTPRU, MIB1, MEX3B, RPL14, NUP58, TSPAN2, RAB30, RAB3D, PES1, CCNL2, EIF4H, TGIF2, PDE4A, MT4, CNKSR3, NCAPH, IDH3A, CXCL11, NCOR1, TRAPPC6A, CYFIP1, RHBDD3, SLC4A8, ENTPD3, PHKB,
TM9SF1, B4GALT7, TMEM51, APOL3, TESK2, SLC35E1, KLHL26, XPO6, LUZP1, CORO7, RNF7, RNF5, ACTR6, FBXW2, SCMH1, MIMS2, MICAL3, CDX4, PWWP3B, POLR2H, MIR375, ATP23, ABLIM1, PDXK, SFRP1,
SLC12A4, CALB2, DHX9, SMAD6, FOXP3, MYO1B, SARDH, CCT7, CHGA, IMPA1, PHIP, CCR5, ITGAE, MND1, KDSR, P2RX5, HCLS1, GAR1, OAZ2, PTGES3, PLXNC1, PSMD2, GAB2, VIL1, SPTBN2,
UFM1, SH3YL1, AXIN1, CDKAL1, EXOC6, UBE2A, FOLR2, NOD1, ZC3H11A, FPR1, MIR200B, ABHD11, SMC6, GPCPD1, MOSPD1, SPCS2, C3AR1, PSMB3, CDCA2, DCLK1, GABRB2, MTURN, SHROOM4, PKD2L2, CCDC150,
CACNG6, SHD, ZNF189, GYG2, RASL11B, ACADSB, TSLP, JMJD6, SLC7A8, CMPK2, GALE, MID1IP1, SLC25A3, GAA, SLC26A2, SLC67A1, OAF, TIPARP, ERCC4, SHH, ANLN, GATA2, DLGAP4, WNT10A, RFFL,
NACA, ABCB9, AVIL, SNCB, SLC29A2, KLF3, REST, METRN, GPR19, ME2, RCC2, MTRR, CCNI, SPINT1, TPH1, HRG, IL18R1, HJV, CXCL6, DNAJC1, PPP4R3B, SLC30A5, CRLS1, SMARCD2, RAB10,
TMTC4, TNRC6B, BICD1, NPHP4, UGT2A3, POLD3, UGT2B4, EMILIN2, SMPX, DUSP9, GLP1R, RNF144B, TBCE, PCK2, NFYB, SERPINI1, RPL5, DACT1, APOH, LTBR, DDT, ENPP3, SACS, SAA2, PPP2R2A,
IRGM, SELENOF, HLA-F, ALG3, HELZ, GPKOW, TMEM65, MPV17L, KLHL4, ESAM, TAF6, TSPAN31, ALG9, FAM53C, TSN, FAM117A, POFUT2, SLIT1, HOXB4, SNAI3, PPP4R4, MZF1, PALS1, SHE, GTPBP6,
EHBP1L1, ARHGEF19, HBS1L, DRAP1, NOL7, CCDC69, MAP7D1, ADCK5, CUTA, CEP63, PRTFDC1, POP5, WDSUB1, SPATA2L, PAM, KRT5, CRABP2, PSRC1, SLC6A9, CES3, PTGER4, TOP1, RIF1, RNASEH2A, ADARB1,
ANP32E, CST6, ATP5F1E, ATP5F1D, IL10RB, ARRB1, H4C16, SDCBP, HES6, RHOQ, GLS2, NKX3-1, COX7C, RARG, NCAPG, PRSS23, UBE2T, PPARGC1B, GCNT1, KCNA1, GDI2, PXMP4, ULK1, CLPX, GNG2,
TAF9, KCNJ15, AGPAT4, DCAF11, MSRB1, SP4, SLC39A11, EEF1E1, SLC16A4, TNK2, TRIAP1, LDHD, COL4A5, QPRT, SRSF6, PDE9A, ARF3, GPHN, GCA, RPS9, ACER2, PLEKHA2, PRRC2C, ABLIM3, TMCC1,
ZHX2, WNT2B, KIF2A, SEPTIN9, ARAP2, PI4K2B, JADE1, GRIN2C, PSMC5, AVPR1A, XRCC6, MRPS6, HNRNPA3, USP14, DFFB, ATP5PD, TRPV6, ABCF1, PPP3R1, IMPDH2, SLC5A6, ART5, RNF170, RMND1, NLE1,
IPMK, THNSL1, CCDC25, DCAF6, TMEM64, UGT8, GAL3ST1, NDFIP2, STAB1, FAM53B, USP39, CHAD, EPN3, BCAS2, REEP4, PLEKHH2, NDFIP1, MCRS1, CRYBG2, DEF8, EMC3, DHX33, PRDM16, ATOH8, SLC43A2,
SLC44A3, GTPBP3, SGTA, GCC2, RAB26, GLRA3, ATXN2, ECEL1, TESMIN, KATNB1, DNAJC6, TENT4A, UBAP2, CBLN1, MAPKAP1, C2CD5, SHPRH, MUCL1, GCN1, SEPSECS, GIMAP6, INTS13, ZSWIM5, CHST13, ATP6V1E2,
CSF3, PDSS1, PLPBP, PPIH, C8A, TMBIM1, WDR46, KLHL7, PRKCSH, ADNP, TCF21, RPRM, FZD6, SP100, PARG, ERAP1, STAG1, WAS, CPAP, CDR2, GNAL, SLC43A1, MCC, IGF2BP3, TFB1M,
FABP6, SLC30A2, PKMYT1, EHD2, METRNL, YES1, DNAJC5, IL12RB2, NKX2-1, APOBEC1, DVL1, RPS27A, OTUD1, RAD17, PIP5K1B, CDC34, LRP8, FZD1, RAPGEF4, APOA5, RPL31, TNS3, RBBP8, CLDN2, DBH,
TACC3, FBL, ART3, ADCY2, SLC38A3, CHCHD6, FJX1, PTGES2, AUTS2, HIF3A, NDC1, ABHD6, LIMK2, NIPSNAP1, DIDO1, POLH, PPP5C, CD37, ATOX1, LDHC, NOVA1, PFDN5, NAA15, ASPG, GABRA6

Set: Proteinuria
Link: http://ctdbase.org/detail.go?type=disease&acc=MESH:D011507
